microRNA set: FAM151A
Species: Homo sapiens
Database: miEAA, miRTarBase mature

microRNAs (1):
hsa-miR-335-5p
